negative regulation of cell growth involved in contact inhibition
Gallus gallus, Gene Ontology annotations

The negative regulation of cell growth in response to increased cell density.

Identifier: GO:0060243
Parent terms: is a negative regulation of cell growth; part of contact inhibition
Aspect: biological process
Evidence codes: IEA electronic annotation

Genes annotated directly (2):
- CDHR2 (cadherin related family member 2): involved in, IEA
- LATS2 (large tumor suppressor kinase 2): involved in, IEA
